Organism: Homo sapiens
Source: Harmonizome dataset HMDB Metabolites of Enzymes
Set type: metabolite
Association: protein-metabolite associations by manual literature curation
Measurement: association by literature curation

Genes (34):
- APOA1 (apolipoprotein A1)
- APOA4 (apolipoprotein A4)
- APOA5 (apolipoprotein A5)
- APOB (apolipoprotein B)
- APOC3 (apolipoprotein C3)
- APOE (apolipoprotein E)
- CD36 (CD36 molecule (CD36 blood group))
- CEL (carboxyl ester lipase)
- CES1 (carboxylesterase 1)
- CETP (cholesteryl ester transfer protein)
- CPT1A (carnitine palmitoyltransferase 1A)
- CPT1B (carnitine palmitoyltransferase 1B)
- CPT2 (carnitine palmitoyltransferase 2)
- DGAT1 (diacylglycerol O-acyltransferase 1)
- DGAT2 (diacylglycerol O-acyltransferase 2)
- LIPA (lipase A, lysosomal acid type)
- LIPC (lipase C, hepatic type)
- LIPE (lipase E, hormone sensitive type)
- LIPF (lipase F, gastric type)
- LIPG (lipase G, endothelial type)
- LPL (lipoprotein lipase)
- MGLL (monoglyceride lipase)
- MOGAT1 (monoacylglycerol O-acyltransferase 1)
- MOGAT2 (monoacylglycerol O-acyltransferase 2)
- MOGAT3 (monoacylglycerol O-acyltransferase 3)
- MTTP (microsomal triglyceride transfer protein)
- P4HB (prolyl 4-hydroxylase subunit beta)
- PLB1 (phospholipase B1)
- PNLIP (pancreatic lipase)
- PNLIPRP1 (pancreatic lipase related protein 1)
- PNLIPRP2 (pancreatic lipase related protein 2 (gene/pseudogene))
- PNPLA3 (patatin like domain 3, 1-acylglycerol-3-phosphate O-acyltransferase)
- PNPLA4 (patatin like domain 4, phospholipase and triacylglycerol lipase)
- SLC27A1 (solute carrier family 27 member 1)

Gene set: TG(20:3n6/22:4(7Z,10Z,13Z,16Z)/20:5(5Z,8Z,11Z,14Z,17Z))
Link: http://www.hmdb.ca/metabolites/HMDB53913
